# MAP3K13

Organism: Homo sapiens
Source: miEAA, miRTarBase mature

microRNAs (9):
- hsa-miR-129-5p
- hsa-miR-153-5p
- hsa-miR-203a-3p
- hsa-miR-3978
- hsa-miR-589-3p
- hsa-miR-6760-3p
- hsa-miR-6835-3p
- hsa-miR-7850-5p
- hsa-miR-93-5p
